Organism: Homo sapiens
Source: KEA3, STRING.bind library
Content: physical partners from STRING

Interacting proteins (133):
- AGTR2 (angiotensin II receptor type 2)
- ALK (ALK receptor tyrosine kinase)
- ANKRD27 (ankyrin repeat domain 27)
- AP2M1 (adaptor related protein complex 2 subunit mu 1)
- APBB1IP (amyloid beta precursor protein binding family B member 1 interacting protein)
- APIP (APAF1 interacting protein)
- AR (androgen receptor)
- AREG (amphiregulin)
- CBL (Cbl proto-oncogene)
- CBLB (Cbl proto-oncogene B)
- CBLC (Cbl proto-oncogene C)
- CDC37 (cell division cycle 37, HSP90 cochaperone)
- CDC42 (cell division cycle 42)
- CHL1 (cell adhesion molecule L1 like)
- CNTN1 (contactin 1)
- CNTN2 (contactin 2)
- CNTN3 (contactin 3)
- CNTN4 (contactin 4)
- CNTN5 (contactin 5)
- CNTN6 (contactin 6)
- CTNNB1 (catenin beta 1)
- DCN (decorin)
- EGF (epidermal growth factor)
- EGFR (epidermal growth factor receptor)
- EPS15 (epidermal growth factor receptor pathway substrate 15)
- EPS15L1 (epidermal growth factor receptor pathway substrate 15 like 1)
- ERBB2 (erb-b2 receptor tyrosine kinase 2)
- ERBB4 (erb-b2 receptor tyrosine kinase 4)
- ERBIN (erbb2 interacting protein)
- EREG (epiregulin)
- FGFR1 (fibroblast growth factor receptor 1)
- FGFR2 (fibroblast growth factor receptor 2)
- FGFR3 (fibroblast growth factor receptor 3)
- FGFR4 (fibroblast growth factor receptor 4)
- FLT1 (fms related receptor tyrosine kinase 1)
- FLT4 (fms related receptor tyrosine kinase 4)
- FOXA1 (forkhead box A1)
- FRK (fyn related Src family tyrosine kinase)
- FYN (FYN proto-oncogene, Src family tyrosine kinase)
- GAPVD1 (GTPase activating protein and VPS9 domains 1)
- GRAP (GRB2 related adaptor protein)
- GRAP2 (GRB2 related adaptor protein 2)
- GRAPL (GRB2 related adaptor protein like)
- GRB2 (growth factor receptor bound protein 2)
- GRB7 (growth factor receptor bound protein 7)
- HACE1 (HECT domain and ankyrin repeat containing E3 ubiquitin protein ligase 1)
- HGS (hepatocyte growth factor-regulated tyrosine kinase substrate)
- HLA-A (major histocompatibility complex, class I, A)
- HSP90AA1 (heat shock protein 90 alpha family class A member 1)
- HSP90AB1 (heat shock protein 90 alpha family class B member 1)
- HSPA12B (heat shock protein family A (Hsp70) member 12B)
- IGF1R (insulin like growth factor 1 receptor)
- INSR (insulin receptor)
- INSRR (insulin receptor related receptor)
- ITGA6 (integrin subunit alpha 6)
- ITGB4 (integrin subunit beta 4)
- JAK1 (Janus kinase 1)
- JAK2 (Janus kinase 2)
- JAK3 (Janus kinase 3)
- KDR (kinase insert domain receptor)
- L1CAM (L1 cell adhesion molecule)
- LAMA1 (laminin subunit alpha 1)
- LAMB1 (laminin subunit beta 1)
- LAMC2 (laminin subunit gamma 2)
- LNX1 (ligand of numb-protein X 1)
- LRP8 (LDL receptor related protein 8)
- LRRC1 (leucine rich repeat containing 1)
- LRRC7 (leucine rich repeat containing 7)
- LRRK1 (leucine rich repeat kinase 1)
- LRRK2 (leucine rich repeat kinase 2)
- MET (MET proto-oncogene, receptor tyrosine kinase)
- MUC4 (mucin 4, cell surface associated)
- NEDD4 (NEDD4 E3 ubiquitin protein ligase)
- NEDD4L (NEDD4 like E3 ubiquitin protein ligase)
- NFASC (neurofascin)
- NOTCH3 (notch receptor 3)
- NRCAM (neuronal cell adhesion molecule)
- NRG1 (neuregulin 1)
- NRG2 (neuregulin 2)
- NRG3 (neuregulin 3)
- PA2G4 (proliferation-associated 2G4)
- PARK7 (Parkinsonism associated deglycase)
- PDGFB (platelet derived growth factor subunit B)
- PIDD1 (p53-induced death domain protein 1)
- PIK3C2A (phosphatidylinositol-4-phosphate 3-kinase catalytic subunit type 2 alpha)
- PIK3C2B (phosphatidylinositol-4-phosphate 3-kinase catalytic subunit type 2 beta)
- PIK3CA (phosphatidylinositol-4,5-bisphosphate 3-kinase catalytic subunit alpha)
- PIK3R1 (phosphoinositide-3-kinase regulatory subunit 1)
- PIK3R2 (phosphoinositide-3-kinase regulatory subunit 2)
- PIK3R3 (phosphoinositide-3-kinase regulatory subunit 3)
- PLCG1 (phospholipase C gamma 1)
- PLCG2 (phospholipase C gamma 2)
- PTEN (phosphatase and tensin homolog)
- PTGES3 (prostaglandin E synthase 3)
- PTPN1 (protein tyrosine phosphatase non-receptor type 1)
- PTPN11 (protein tyrosine phosphatase non-receptor type 11)
- PTPN2 (protein tyrosine phosphatase non-receptor type 2)
- PTPRQ (protein tyrosine phosphatase receptor type Q)
- PTPRZ1 (protein tyrosine phosphatase receptor type Z1)
- RABGEF1 (RAB guanine nucleotide exchange factor 1)
- RAPH1 (Ras association (RalGDS/AF-6) and pleckstrin homology domains 1)
- RET (ret proto-oncogene)
- RGS4 (regulator of G protein signaling 4)
- RHOA (ras homolog family member A)
- RHOB (ras homolog family member B)
- RHOC (ras homolog family member C)
- RIPK4 (receptor interacting serine/threonine kinase 4)
- RNASEL (ribonuclease L)
- ROS1 (ROS proto-oncogene 1, receptor tyrosine kinase)
- RPS27A (ribosomal protein S27a)
- SCRIB (scribble planar cell polarity protein)
- SHC1 (SHC adaptor protein 1)
- SHC2 (SHC adaptor protein 2)
- SHC3 (SHC adaptor protein 3)
- SHC4 (SHC adaptor protein 4)
- SOS1 (SOS Ras/Rac guanine nucleotide exchange factor 1)
- SOS2 (SOS Ras/Rho guanine nucleotide exchange factor 2)
- SPRY1 (sprouty RTK signaling antagonist 1)
- SPRY2 (sprouty RTK signaling antagonist 2)
- SPRY3 (sprouty RTK signaling antagonist 3)
- SPRY4 (sprouty RTK signaling antagonist 4)
- SRC (SRC proto-oncogene, non-receptor tyrosine kinase)
- STAT5A (signal transducer and activator of transcription 5A)
- STAT5B (signal transducer and activator of transcription 5B)
- TCF7L2 (transcription factor 7 like 2)
- TGFA (transforming growth factor alpha)
- TNK2 (tyrosine kinase non receptor 2)
- TRAP1 (TNF receptor associated protein 1)
- TYK2 (tyrosine kinase 2)
- USH2A (usherin)
- VLDLR (very low density lipoprotein receptor)
- YES1 (YES proto-oncogene 1, Src family tyrosine kinase)
- ZFAND4 (zinc finger AN1-type containing 4)

Kinase: ERBB3 (erb-b2 receptor tyrosine kinase 3)
